# oblique male muscle(WBbt:0006910)

Organism: Caenorhabditis elegans
Source: WormEnrichr library Anatomic Associations WormBase 2018
Set type: genes associated with an anatomical structure

Genes (16):
acr-16, egl-5, etr-1, gsa-1, itr-1, lev-11, lgc-35, ntr-2, plx-1, smp-1, tni-3, unc-29, unc-38, unc-45, unc-63, unc-7
